NSC-74429
Homo sapiens, DGIdb

Targets (5):
- CYP1A2 (cytochrome P450 family 1 subfamily A member 2): DTC
- CYP2C19 (cytochrome P450 family 2 subfamily C member 19): DTC
- CYP2C9 (cytochrome P450 family 2 subfamily C member 9): DTC
- CYP2D6 (cytochrome P450 family 2 subfamily D member 6 (gene/pseudogene)): DTC
- CYP3A4 (cytochrome P450 family 3 subfamily A member 4): DTC
